Relations of Homo sapiens GAST in MSigDB transcription factor motif sets, through Pathway Commons

GAST has its expression controlled by FOXA1; JUN; MAFG; MAZ; NFE2; NFE2L1; NFE2L2.